microRNA: hsa-miR-423-5p (part 3 of 3)
Species: Homo sapiens
Database: DIANA-TarBase v9

Targets supported by HITS-CLIP, PAR-CLIP, continued:
SPSB1, SPTAN1, SPTBN1, SPTBN2, SPTY2D1, SQSTM1, SRC, SRCAP, SRCIN1, SRD5A3, SREBF1, SREBF2, SRF, SRGAP1, SRGAP2, SRGN, SRPK1, SRPRA, SRPRB, SRRD, SRRM1, SRRM2, SRRM3, SRRM4, SRSF1,
SRSF10, SRSF2, SRSF4, SRSF8, SS18, SSBP3, SSBP4, SSC5D, SSH1, SSH2, SSR2, SSRP1, ST3GAL1, ST3GAL2, ST3GAL3, ST3GAL5, ST6GAL2, ST7, STARD3, STARD7, STARD8, STAT3, STAT5B, STAT6, STBD1,
STC1, STC2, STEAP3, STIL, STIM1, STIM2, STIMATE, STIP1, STK11IP, STK17B, STK36, STK38, STK39, STK4, STK40, STMN1, STMN3, STN1, STON2, STRBP, STRIP2, STRN4, STT3A, STT3B, STUB1,
STX12, STX16, STX1A, STX5, STX6, STXBP1, STXBP2, STXBP4, SUCO, SUDS3, SUFU, SUGP2, SUGT1, SULF2, SUN1, SUPT16H, SUPT5H, SUPT6H, SUPT7L, SURF4, SUSD6, SUV39H1, SV2A, SWAP70, SYDE1,
SYDE2, SYMPK, SYN2, SYN3, SYNCRIP, SYNE1, SYNE2, SYNGAP1, SYNGR1, SYNGR3, SYNJ1, SYNJ2, SYNM, SYNPO, SYNPO2, SYNRG, SYPL1, SYT12, SYT4, SYT7, SYTL1, SZT2, TAB2, TACC1, TACC2,
TACSTD2, TADA2B, TADA3, TAF10, TAF15, TAF1C, TAF3, TAF4, TAF5L, TAF6, TAF6L, TAGLN, TAGLN2, TALDO1, TANC1, TANC2, TAOK1, TAOK2, TAOK3, TAP1, TAP2, TARBP2, TAS2R20, TASOR, TASOR2,
TATDN2, TAX1BP1, TAX1BP3, TBC1D1, TBC1D10A, TBC1D10B, TBC1D13, TBC1D14, TBC1D16, TBC1D17, TBC1D20, TBC1D24, TBC1D30, TBC1D9, TBC1D9B, TBCB, TBCC, TBKBP1, TBL1XR1, TBPL1, TBR1, TBX3, TCEA2, TCERG1, TCF25,
TCF3, TCF4, TCF7L2, TCOF1, TCTN3, TDP1, TDRKH, TEAD1, TEAD2, TEAD3, TECPR1, TECPR2, TEF, TELO2, TENT4A, TENT4B, TERF2IP, TES, TESK1, TET2, TET3, TEX2, TFAP2C, TFAP4, TFB2M,
TFDP2, TFE3, TFEB, TFG, TFIP11, TFPI, TFR2, TFRC, TGFB1I1, TGFB2, TGFBR1, TGFBR3, TGFBRAP1, TGIF2, THADA, THAP4, THAP7, THBS1, THEM6, THOC2, THOP1, THRA, THRAP3, THRB, THUMPD3,
THYN1, TIAM2, TICAM1, TICRR, TIMELESS, TIMM17B, TIMM50, TIMP1, TIMP2, TINAGL1, TJAP1, TJP1, TK1, TK2, TKFC, TKT, TLCD3A, TLCD4, TLE1, TLE3, TLE5, TLK1, TLN1, TLN2, TLNRD1,
TM9SF2, TM9SF4, TMBIM1, TMBIM4, TMBIM6, TMC8, TMCC1, TMCC2, TMCO1, TMCO6, TMED1, TMED10, TMED2, TMED4, TMED5, TMED7, TMED7-TICAM2, TMED8, TMEM106B, TMEM109, TMEM11, TMEM115, TMEM120B, TMEM127, TMEM129,
TMEM131, TMEM132A, TMEM138, TMEM145, TMEM147, TMEM161A, TMEM164, TMEM167A, TMEM167B, TMEM170A, TMEM178B, TMEM179B, TMEM18, TMEM181, TMEM183A, TMEM184A, TMEM184B, TMEM185B, TMEM201, TMEM203, TMEM214, TMEM230, TMEM243, TMEM248, TMEM25,
TMEM250, TMEM265, TMEM268, TMEM33, TMEM39A, TMEM41B, TMEM54, TMEM59, TMEM63A, TMEM63B, TMEM87A, TMEM8B, TMEM9, TMOD2, TMPO, TMPPE, TMTC1, TMTC3, TMUB1, TMUB2, TMX2, TMX3, TMX4, TNFAIP1, TNFAIP3,
TNFRSF10B, TNFRSF10D, TNFRSF1A, TNFRSF21, TNIK, TNIP1, TNKS, TNPO1, TNPO2, TNPO3, TNRC6B, TNRC6C, TNS1, TNS3, TNXB, TOB1, TOB2, TOE1, TOLLIP, TOM1, TOM1L1, TOM1L2, TOMM34, TOMM40, TOMM70,
TOP1, TOP2A, TOP2B, TOPBP1, TOR1A, TOR1AIP1, TOR1AIP2, TOR3A, TOX4, TP53I13, TP53INP1, TP53INP2, TP53RK, TPCN1, TPI1, TPM3, TPP1, TPPP, TPR, TPRA1, TPRG1L, TPST2, TPX2, TRABD, TRAF2,
TRAF4, TRAF7, TRAK1, TRAK2, TRAM2, TRAP1, TRAPPC10, TRAPPC3, TRAPPC4, TRAPPC9, TRIB1, TRIM14, TRIM21, TRIM25, TRIM26, TRIM27, TRIM28, TRIM3, TRIM33, TRIM35, TRIM39-RPP21, TRIM44, TRIM47, TRIM65, TRIM71,
TRIM8, TRIM9, TRIO, TRIOBP, TRIP10, TRIP12, TRIP6, TRIR, TRMT61A, TRNP1, TROAP, TRPC4AP, TRPM4, TRPM7, TRPS1, TRRAP, TSC1, TSC2, TSC22D2, TSG101, TSHZ1, TSKU, TSLIG3A, TSLIG3C, TSN,
TSPAN14, TSPAN15, TSPAN17, TSPAN3, TSPAN5, TSPYL1, TSPYL2, TSPYL5, TSR1, TSR2, TSSC4, TSTD2, TTBK2, TTC14, TTC17, TTC7B, TTC9, TTF2, TTI1, TTL, TTLL11, TTLL4, TTLL5, TTYH2, TTYH3,
TUBB, TUBB2A, TUBB4B, TUBG1, TUBGCP4, TUBGCP6, TUFM, TULP3, TULP4, TUT1, TXLNA, TXLNB, TXLNG, TXN, TXNDC12, TXNDC15, TXNDC5, TXNIP, TXNRD2, TYK2, TYMS, TYRO3, U2SURP, UAP1L1, UBA1,
UBA52, UBAC1, UBAC2, UBALD2, UBAP1, UBAP2, UBAP2L, UBASH3B, UBE2A, UBE2H, UBE2I, UBE2J1, UBE2J2, UBE2K, UBE2L6, UBE2Q1, UBE2R2, UBE2T, UBE2V2, UBE2Z, UBE3A, UBE3B, UBE4A, UBE4B, UBFD1,
UBIAD1, UBL3, UBL4A, UBL7, UBN1, UBOX5, UBP1, UBQLN2, UBQLN4, UBR3, UBR4, UBR5, UBTF, UBXN1, UBXN11, UBXN2B, UBXN4, UBXN7, UCHL1, UCK2, UFD1, UGCG, UGGT1, UHMK1, UHRF2,
ULK1, UNC119B, UNC13A, UNC13D, UNC45A, UNC5A, UNC5B, UNK, UNKL, UPF1, UPF2, UQCC3, UQCR10, UQCRFS1, URB1, URB2, URGCP-MRPS24, URI1, USF2, USF3, USP1, USP10, USP11, USP12, USP15,
USP19, USP22, USP24, USP28, USP30, USP31, USP34, USP36, USP37, USP40, USP42, USP49, USP5, USP54, USP7, USP9X, USPL1, UTP15, UTP25, UTRN, UVRAG, VAC14, VAMP2, VAMP7, VAMP8,
VANGL1, VANGL2, VAPA, VAPB, VARS1, VARS2, VASH1, VAV2, VCAN, VCP, VCPIP1, VDAC1, VEZF1, VEZT, VGF, VIM, VIRMA, VKORC1, VKORC1L1, VMA22, VMP1, VPS11, VPS13A, VPS13B, VPS13D,
VPS26A, VPS33A, VPS35, VPS37B, VPS37C, VPS39, VPS4A, VPS50, VPS53, VPS72, VPS9D1, VRK3, VSTM2L, VTA1, VTI1A, VTI1B, VWA8, WAC, WARS1, WASF1, WASF2, WASF3, WASHC3, WASHC4, WASHC5,
WASL, WBP1, WBP11, WBP1L, WBP2, WDCP, WDFY1, WDFY3, WDR1, WDR11, WDR13, WDR26, WDR3, WDR33, WDR36, WDR44, WDR45B, WDR46, WDR48, WDR5, WDR59, WDR6, WDR7, WDR77, WDR83OS,
WDR90, WDR91, WDTC1, WEE1, WFS1, WIPF1, WIPF2, WIPI1, WIPI2, WIZ, WNK1, WNK2, WNK3, WRAP73, WRNIP1, WSB2, WWC1, WWC3, WWP1, WWP2, XAB2, XBP1, XIAP, XPNPEP1, XPO1,
XPO4, XPO5, XPO6, XPO7, XPOT, XRCC1, XRCC2, XRCC5, XRCC6, XRN1, XRN2, YAP1, YARS1, YBX3, YDJC, YEATS2, YIPF2, YIPF3, YLPM1, YME1L1, YOD1, YTHDC1, YTHDF1, YTHDF2, YTHDF3,
YWHAB, YWHAE, YWHAG, YWHAH, YWHAQ, YWHAZ, YY1, YY1AP1, ZBED1, ZBED3, ZBED4, ZBED6, ZBTB10, ZBTB11, ZBTB18, ZBTB2, ZBTB20, ZBTB22, ZBTB34, ZBTB39, ZBTB4, ZBTB41, ZBTB42, ZBTB46, ZBTB5,
ZBTB6, ZBTB7A, ZBTB7B, ZC2HC1A, ZC3H12A, ZC3H12C, ZC3H13, ZC3H14, ZC3H18, ZC3H3, ZC3H4, ZC3H6, ZC3H7B, ZC3HAV1, ZC4H2, ZCCHC10, ZCCHC14, ZCCHC2, ZCCHC24, ZCCHC8, ZDBF2, ZDHHC16, ZDHHC17, ZDHHC18, ZDHHC2,
ZDHHC20, ZDHHC23, ZDHHC24, ZDHHC5, ZDHHC6, ZDHHC9, ZER1, ZFAND3, ZFAND6, ZFAT, ZFC3H1, ZFHX3, ZFHX4, ZFP36L2, ZFP64, ZFPM1, ZFR, ZFTA, ZFYVE1, ZFYVE26, ZFYVE28, ZFYVE9, ZGPAT, ZHX1, ZHX2,
ZHX3, ZIC2, ZIC5, ZKSCAN1, ZKSCAN2, ZKSCAN8, ZMIZ1, ZMIZ2, ZMYM3, ZMYM4, ZMYND15, ZMYND19, ZMYND8, ZNF106, ZNF107, ZNF142, ZNF143, ZNF148, ZNF160, ZNF180, ZNF189, ZNF207, ZNF213, ZNF236, ZNF24,
ZNF253, ZNF257, ZNF264, ZNF275, ZNF280B, ZNF281, ZNF282, ZNF286A, ZNF292, ZNF316, ZNF318, ZNF324, ZNF335, ZNF358, ZNF362, ZNF366, ZNF384, ZNF385A, ZNF398, ZNF408, ZNF410, ZNF414, ZNF426, ZNF43, ZNF430,
ZNF431, ZNF445, ZNF451, ZNF460, ZNF462, ZNF486, ZNF496, ZNF503, ZNF507, ZNF512, ZNF512B, ZNF518B, ZNF524, ZNF526, ZNF532, ZNF562, ZNF570, ZNF579, ZNF592, ZNF595, ZNF598, ZNF609, ZNF618, ZNF619, ZNF622,
ZNF623, ZNF628, ZNF641, ZNF644, ZNF646, ZNF652, ZNF654, ZNF66, ZNF668, ZNF677, ZNF680, ZNF687, ZNF692, ZNF699, ZNF704, ZNF706, ZNF71, ZNF710, ZNF721, ZNF724, ZNF736, ZNF737, ZNF74, ZNF740, ZNF766,
ZNF768, ZNF776, ZNF778, ZNF780A, ZNF787, ZNF805, ZNF827, ZNF865, ZNFX1, ZNHIT1, ZNHIT6, ZNRF3, ZRANB2, ZSCAN22, ZSCAN25, ZSCAN29, ZSCAN9, ZSWIM1, ZSWIM4, ZSWIM6, ZSWIM8, ZXDB, ZXDC, ZYG11B, ZYX,
ZZEF1

Targets supported by HITS-CLIP, PAR-CLIP, qCLASH (114):
ACIN1 AGFG1 AGO2 AP1M2 AP3D1 ASXL2 AXL BAZ2A BCR CALM3 CAV1 CBFA2T3 CLPP CREB3L2 CRTC2 CSNK2A2 CYTH1 ECPAS EGR1 EIF4H EMC4 EPAS1 ESYT1 EZR FEM1B
FHOD3 FLNA FLVCR1 FN1 FOS FOSL2 FTL GALNT2 GRINA HIPK2 HOXA10 IGF1R IGFBP7 ITPRIPL2 KDM2A KMT2C KRT80 LAPTM4B LIMD2 LIMK1 LRPPRC MAP3K21 MAP3K9 MCM5 MKNK2
MPV17 MPV17L2 MRC2 MT-CO2 MT-CO3 MT-ND1 MT-ND4 MT-ND4L MTX1 MYBBP1A MYBL2 MYC MYO10 NANS NCAPD2 NCEH1 NELFB NFAT5 NOL6 NOTCH1 NR1D1 NUDT21 NUP85 PABPC1 PCNX3
PEDS1 PI4KA PKN1 PPME1 PRKACA PSAT1 PSD3 PSMD6 PTPN1 PTPRJ RAC1 REPS1 SCD SCYL1 SELENON SERPINB9 SH3GLB2 SLC7A5 SRM SYNGR2 TFAP2A TGM2 TGOLN2 TNKS2 TNRC18
TRAPPC1 TRAPPC14 TRIM11 TTC28 U2AF2 URM1 VAT1 YIF1A ZCCHC3 ZDHHC12 ZFP36 ZFP36L1 ZFP91 ZFPL1

Targets supported by HITS-CLIP, qCLASH (10):
ATP5PO, BHLHE41, CHCHD2, EDN1, ERLEC1, IL22RA1, MICOS13, PBX2, SIDT1, SRP68

Targets supported by PAR-CLIP (2456):
ABCA7, ABCD4, ABCE1, ABHD13, ABHD15, ABHD17A, ABHD17C, ABHD18, ABRAXAS2, AC119396.1, ACAA1, ACAA2, ACAD8, ACADS, ACAN, ACD, ACOT11, ACOT7, ACP6, ACSL3, ACSL4, ACTG2, ACTMAP, ACTN3, ACTR1A,
ACTR3B, ACTR8, ADAM15, ADAMTS10, ADAMTS13, ADAMTS6, ADAMTSL4, ADAT2, ADCK1, ADD2, ADGRA2, ADGRF2P, ADIRF, ADM, ADM5, ADORA2B, AEBP1, AEN, AFG2A, AFG2B, AFG3L2, AGA, AGBL5, AGER, AGGF1,
AGPAT5, AGXT2, AHNAK, AHR, AIM2, AIMP1, AIRIM, AK2, AKAP10, AKAP17A, AKR7A2, AKT3, AL157392.5, ALDH1L2, ALDH3A2, ALDH7A1, ALDOC, ALG10, ALG11, ALG12, ALG8, ALPI, ALX3, AMIGO1, AMMECR1,
AMPD3, ANAPC1, ANAPC15, ANAPC16, ANAPC2, ANAPC5, ANG, ANKH, ANKLE1, ANKRD10, ANKRD13A, ANKRD13B, ANKRD13C, ANKRD46, ANKRD54, ANKRD63, ANO6, ANO8, ANP32D, ANTKMT, ANXA1, ANXA2, AOC3, AP1AR, AP1S1,
AP2S1, AP4M1, AP5B1, APBA3, APLN, APMAP, APOBEC3D, APOBEC3F, APPL1, ARC, AREL1, ARF4, ARFGAP1, ARHGAP19, ARHGAP45, ARHGEF1, ARHGEF2, ARHGEF26, ARHGEF28, ARID5A, ARL2, ARL4A, ARL6IP1, ARL6IP6, ARL8A,
ARSJ, ARTN, ASAH1, ASB7, ASIC1, ASIC2, ASIC3, ASNS, ASNSD1, ASPH, ATAD3A, ATF1, ATF5, ATF7, ATG16L1, ATIC, ATL2, ATOH8, ATP1B1, ATP5IF1, ATP5MC1, ATP5MF, ATP6V0E2, ATP6V1H, ATP8B3,
ATPAF1, ATXN7-1, AUNIP, B3GNT2, B3GNT3, B3GNT5, B3GNT9, B4GALNT3, BACC1, BACH1, BAG3, BAIAP2, BAIAP2L2, BAK1, BANP, BASP1, BATF2, BBLN, BCAP29, BCAT1, BCCIP, BCL10, BCL2L12, BCL3, BCL7C,
BCORL1, BEAN1, BEGAIN, BEND4, BEND7, BET1L, BHLHA9, BICDL1, BICRA, BLACAT1, BLCAP, BLOC1S3, BLZF1, BMP1, BNC2, BNIP1, BNIP3L, BOD1, BOP1, BRAP, BRAT1, BRD3OS, BRD8, BRI3, BRIP1,
BRMS1, BROX, BSCL2, BST2, BTBD2, BTBD6, BTD, BTF3L4, BTN2A1, BTN2A2, BTN3A2, BTN3A3, BUB3, BUD13, BZW2, C11orf58, C13orf46, C14orf119, C15orf61, C16orf95, C18orf54, C19orf48P, C1orf115, C1orf116, C1orf210,
C1orf226, C1orf50, C1orf52, C1QL4, C1QTNF6, C1R, C1RL, C20orf96, C21orf58, C22orf46P, C2CD4C, C2CD5, C2orf42, C2orf66, C3orf18, C3orf38, C4orf46, C4orf54, C8orf33, C8orf82, C9orf152, CABLES1, CACNA1H, CACNB3, CACTIN,
CADM1, CADM4, CAMK1, CAMSAP3, CAPN10, CAPNS1, CAPS, CARD8, CASP3, CAST, CAV2, CAVIN3, CBS, CBX7, CBX8, CCDC120, CCDC124, CCDC127, CCDC138, CCDC14, CCDC150, CCDC174, CCDC186, CCDC32, CCDC69,
CCDC71, CCDC82, CCDC85B, CCDC88C, CCDC91, CCDC97, CCDC9B, CCL4, CCL5, CCM2, CCM2L, CCN3, CCNG1, CCNJL, CCP110, CCR5, CCR7, CD101, CD109, CD22, CD226, CD302, CD4, CD40, CD69,
CD72, CD74, CD79A, CD82, CD84, CDC37, CDC42EP3, CDC45, CDC50A, CDC7, CDCA3, CDCA5, CDK11B, CDK2, CDK2AP2, CDK4, CDKN2A, CDKN2D, CDR2, CDV3, CDX2, CEACAM1, CEACAM19, CEBPA, CELF2,
CENPE, CENPO, CENPX, CEP131, CEP152, CEP250, CEP43, CEP55, CERS4, CERS5, CFAP20, CFAP53, CFAP65, CFAP68, CFAP77, CFL1, CFLAR, CGGBP1, CHAMP1, CHCHD1, CHCHD10, CHCHD7, CHD9, CHDH, CHIC1,
CHID1, CHKB, CHM, CHML, CHMP6, CHPF2, CHRM3, CHST12, CHST2, CHSY1, CIAO2B, CIAPIN1, CIART, CIPC, CITED4, CKAP2, CKAP4, CKMT1B, CLCF1, CLCN2, CLCN6, CLDN12, CLDN15, CLDN4, CLDN7,
CLDND1, CLN6, CLN8, CLTA, CMPK1, CMTM8, CMTR1, CMTR2, CMYA5, CNGB1, CNKSR1, CNNM4, CNPY3, CNTF, CNTNAP3B, CNTRL, COA1, COA4, COA7, COASY, COG8, COL11A2, COMMD10, COMMD4, COMMD9,
COP1, COPS6, COPS7A, COPZ1, COQ8B, COX16, COX5A, CPNE2, CPSF2, CPXCR1, CPXM1, CRABP2, CRAT, CRB3, CRBN, CRCP, CREB3, CREBZF, CRELD1, CRK, CRLF1, CROCC, CROT, CRYBG2, CRYZL1,
CSAD, CSH1, CSH2, CSK, CSPG4, CTBP2, CTDSPL, CTNNBL1, CTSC, CTSZ, CTU1, CUBN, CUL9, CUTC, CUX1, CWC22, CWC25, CWC27, CXCL1, CXCL5, CXorf38, CYB561D1, CYB5B, CYB5R3, CYBC1,
CYBRD1, CYC1, CYGB, CYP2C19, CYP2R1, CYP4F11, CYP51A1, CYREN, CYRIB, CYSTM1, CYTIP, DAPP1, DBF4B, DCAF10, DCAF12, DCAF6, DCPS, DCST2, DCTN2, DCTPP1, DCUN1D2, DCXR, DDA1, DDIAS, DDX18,
DDX20, DDX27, DDX41, DDX51, DDX52, DDX55, DECR1, DELE1, DENND2D, DEPDC1, DEPTOR, DERL2, DGKQ, DGKZ, DHDDS, DHRS1, DHRS11, DHRS2, DHRS3, DHRS4L2, DHRS7, DHX16, DHX32, DHX33, DIAPH2,
DIMT1, DKC1, DLX2, DLX4, DMAC1, DMAC2, DMAP1, DMBX1, DMTF1, DNAAF3, DNAH2, DNAJA3, DNAJB4, DNAJC16, DNAJC4, DNAJC5G, DNAJC7, DNAL4, DNASE1, DNASE1L1, DNMT3B, DNPEP, DNTTIP2, DOC2B, DOCK2,
DOK3, DONSON, DPF1, DPH2, DPH3, DPH6, DPP7, DPYD, DQX1, DRAM1, DRAP1, DRC4, DRC8, DRD4, DRG1, DSEL, DTX1, DUOXA2, DUS1L, DUS3L, DUSP14, DUSP18, DUSP22, DYRK3, E4F1,
EAF1, EAPP, EBNA1BP2, ECH1, ECM1, EEF1AKMT4, EEF1D, EFCAB12, EFNA3, EFNB1, EFS, EGF, EGLN2, EGR2, EHF, EID2, EIF1AX, EIF2AK2, EIF2B2, EIF2B5, EIF2D, EIF3C, EIF3I, EIF3L, EIF5,
EIF5AL1, ELF1, ELMO2, EMD, EME2, EMG1, EML3, ENOX1, ENOX2, ENPP4, ENSA, ENSG00000173867, ENSG00000204422, ENSG00000248751, ENSG00000249590, ENSG00000255730, ENSG00000256100, ENSG00000258311, ENSG00000258881, ENSG00000285547, ENTPD2, EPB41, EPB41L4A, EPHB3, EPOP,
EPS8L1, EPS8L2, ERCC2, EREG, ERG28, ERI1, ERMAP, ERRFI1, ESD, ESPN, ESPNL, ESRP1, ETHE1, ETNK2, ETV3L, ETV4, EVI2B, EVPL, EXOSC9, EXPH5, EYA3, F13A1, F2RL1, F3, F8A1,
F8A3, FA2H, FAABTP, FAAP100, FAAP20, FADS1, FADS3, FAH, FAHD1, FAM110A, FAM117A, FAM117B, FAM120AOS, FAM149A, FAM167A, FAM171A2, FAM177A1, FAM199X, FAM219A, FAM221B, FAM222A, FAM234A, FAM3A, FAM3C, FAM43A,
FAM53C, FAM76A, FAM89B, FANCC, FANCE, FANCG, FASTK, FBXL3, FBXL6, FBXL8, FBXO10, FBXO11, FBXO27, FBXO31, FBXO48, FBXW5, FCGRT, FCHO1, FCMR, FDFT1, FDPS, FDXR, FER, FERRY3, FGF19,
FGF2, FGR, FHIP2A, FIGN, FIRRM, FIZ1, FKBP11, FKBP9, FKBPL, FMNL2, FNDC10, FNIP2, FNTB, FOSL1, FOXA1, FOXD1, FOXD3, FOXL1, FOXN3, FOXP3, FOXRED1, FPGS, FRMD4B, FRMD8, FRMPD4,
FRS3, FSBP, FST, FTCD, FTSJ3, FUNDC2, FUT1, FXR1, FXYD5, FYB1, FYRD1, FYTTD1, FZD7, G6PC3, GABRQ, GADD45B, GAL, GALC, GALNT12, GALNT3, GALNT5, GAMT, GAREM2, GATA6, GATD1,
GBA1, GCAT, GCH1, GCLC, GCLM, GCOM1, GCSAM, GDE1, GDF15, GDI2, GDNF, GEMIN2, GEMIN5, GEMIN7, GFER, GFI1, GFM2, GFOD2, GFUS, GGA1, GID4, GIN1, GINS3, GIPC1, GJB3,
GJB5, GJC2, GLA, GLE1, GLI4, GLO1, GLP2R, GLTPD2, GMEB2, GMIP, GMNN, GMPPB, GNA11, GNG7, GNPDA1, GNPDA2, GNPTAB, GOLM2, GORASP1, GOSR2, GOT1, GOT2, GP1BB, GPALPP1, GPAM,
GPC1, GPD1L, GPN1, GPR137, GPR157, GPR161, GPR174, GPS2, GRAMD1B, GRHL2, GRHL3, GRIN2D, GRK4, GRPEL2, GSDMC, GSE1, GSTM4, GTF3C6, GTPBP2, GTPBP3, GTPBP4, GUF1, GUK1, GULP1, GUSB,
GXYLT1, GZMM, H1-4, H2AC11, H2AC25, H2AC4, H2AC8, H2AZ1, H2AZ2, H2BC11, H2BC12L, H2BC13, H2BC15, H2BC3, H2BC7, H3-5, H3C1, H4C16, H4C8, HAND2, HAP1, HAS3, HASPIN, HAUS2, HAUS3,
HAUS5, HBS1L, HCFC1R1, HCN3, HCN4, HDAC1, HDAC11, HDDC3, HDGF, HDHD3, HEMK1, HEPHL1, HES2, HES7, HEYL, HGH1, HGS, HHEX, HIGD2A, HINT2, HIST2H2AA3, HLA-B, HLA-DMB, HLA-DQA1, HLA-DRB1,
HLA-DRB5, HLA-F, HMCES, HMMR, HNRNPA1, HNRNPC, HNRNPDL, HNRNPU, HOXA1, HOXA11, HOXA5, HOXA6, HOXA9, HOXB13, HOXB3, HOXB4, HOXB5, HOXB6, HOXB7, HOXB8, HOXB9, HOXC13, HOXC6, HOXD11, HOXD13,
HOXD9, HPS4, HPS6, HPSE, HRAS, HRH1, HS1BP3, HS3ST1, HS6ST1, HSBP1, HSD3B7, HSF1, HSP90AA1, HSPA1B, HSPA5, HSPB6, HSPB8, HSPBAP1, HTR1D, HUS1, HYAL3, HYOU1, IAH1, IBA57, ICAM1,
ICOSLG, ID3, ID4, IDH3A, IDH3B, IDI1, IFFO1, IFI27, IFI44L, IFIH1, IFIT2, IFITM10, IFITM2, IFITM3, IFNGR2, IFNLR1, IFT122, IFT140, IFT20, IGBP1, IGF2, IGFN1, IGHMBP2, IGSF1, IKZF1,
IKZF4, IKZF5, IL15RA, IL17RB, IL17RE, IL18BP, IL1B, IL1RAP, IL27RA, ILDR1, IMPDH2, INAFM1, INAVA, ING3, INHBA, INHBE, INPP1, INPP5E, INPP5K, INSIG1, INSIG2, INTS12, INTS13, INTS14, INTS2,
INTS3, INTS9, INVS, IPO13, IPO4, IQANK1, IQGAP2, IRF2, IRF4, IRF6, IRF9, IRS4, IRX4, IRX5, ISL2, ISOC2, IST1, ITGA3, ITGB3, JAGN1, JAK3, JAM2, JCAD, JMJD1C, JMJD8,
JPT1, JRK, JRKL, KANK3, KANSL1L, KAT5, KATNIP, KAZN, KCNAB2, KCNB1, KCNC4, KCNH6, KCNIP3, KCNJ12, KCNJ14, KCNK3, KCNK5, KCNK6, KCNMB1, KCNN4, KCTD14, KCTD2, KDELR2, KDM8, KDSR,
KHDRBS1, KIAA0586, KIAA0753, KIAA1958, KIF12, KIF15, KIF24, KIF4A, KIF6, KIFC2, KISS1, KLC1, KLF13, KLF2, KLHDC10, KLHDC4, KLHL12, KLHL21, KLHL6, KLK10, KLK3, KLK4, KMT2E, KMT5A, KMT5C,
KNSTRN, KNTC1, KREMEN2, KRT12, KRT4, KRT81, KRTCAP2, KSR2, LAMA1, LAMA3, LAMP3, LAMTOR1, LARGE2, LBH, LCK, LCMT1, LCN2, LDHB, LDLRAD3, LDOC1, LEF1, LENEP, LEO1, LEPR, LEPROT,
LETM2, LGALS1, LGALS14, LGALS3, LGALS8, LGALSL, LGI3, LHX4, LHX5, LIAT1, LIMD1, LIN7C, LINC02693, LINC03040, LINGO1, LKAAEAR1, LMAN1, LMF2, LMNA, LMX1B, LOC114841035, LOC128125816, LONP2, LPAR2, LPAR3,
LPO, LRATD1, LRFN3, LRP3, LRRC20, LRRC3, LRRC40, LRRC42, LRRC56, LRRC8E, LRRN4CL, LSM10, LSM12, LTA, LTA4H, LTBR, LTK, LY6G5B, LY9, LYPLA2, LZIC, MACROD1, MAD2L1, MAD2L2, MAEA,
MAF1, MAFF, MAGEA1, MAGEA3, MAGI3, MAK16, MAMSTR, MANBAL, MAP2K2, MAP3K13, MAP3K14, MAP7D3, MAPK15, MAPKAP1, MAPKAPK2, MAPKAPK3, MARCHF4, MARCHF9, MARCKS, MARCKSL1, MARK4, MATCAP2, MATK, MAU2, MAX,
MBD1, MBD5, MBTPS2, MCAT, MCCC2, MCOLN1, MCRIP1, MCRS1, MCTP2, MCUR1, MDGA1, MDM4, MEAF6, MECP2, MED11, MED16, MED30, MEF2B, MELTF, MEPCE, MESD, METAP1D, METRNL, METTL13, METTL14,
METTL21A, METTL22, METTL26, METTL27, METTL2B, METTL3, METTL6, MEX3C, MFAP3, MFNG, MFRP, MGRN1, MGST1, MIB1, MIB2, MICALL2, MIF4GD, MIGA2, MIMS2, MINDY1, MIR9-1HG, MIS18A, MISP, MKLN1, MKNK1,
MLF1, MLH1, MLKL, MLX, MMP15, MMP17, MMP24OS, MND1, MNX1, MOB2, MOB3C, MOB4, MORC2, MORC4, MOSMO, MOSPD3, MPHOSPH10, MPLKIP, MPP1, MPPE1, MPZL3, MRFAP1, MRNIP, MROH6, MRPL19,
MRPL20, MRPL24, MRPL28, MRPL30, MRPL36, MRPL37, MRPL4, MRPL49, MRPS12, MRPS16, MRPS25, MRPS28, MRPS33, MRRF, MSANTD3-TMEFF1, MSH5, MSL3, MSLN, MSN, MSRB1, MSX1, MT-ND3, MTARC1, MTCH1, MTCL1,
MTERF1, MTG2, MTHFD2, MTHFD2L, MTMR1, MTMR11, MTMR2, MTPAP, MTREX, MTX2, MTX3, MUC16, MUC3A, MVB12A, MXRA7, MYCL, MYEOV, MYG1, MYH14, MYL6, MYLK3, MYSM1, MYT1, N4BP1, N4BP2,
NAA10, NAA11, NAA15, NAA20, NAA40, NAA60, NAA80, NAALADL2, NAB2, NABP2, NAE1, NAGA, NAGS, NAIF1, NALF2, NANOS1, NATD1, NBL1, NCALD, NCAPD3, NCLN, NCOA5, NCSTN, NDEL1, NDUFA11,
NDUFA2, NDUFA3, NDUFA7, NDUFAF3, NDUFB10, NDUFS2, NDUFS3, NDUFS7, NECAP1, NECAP2, NECTIN1, NEK8, NELFE, NENF, NEU3, NFATC1, NFE2, NFKBIA, NFKBIB, NFKBIE, NFX1, NFYC, NGF, NGFR, NHSL1,
NINJ1, NINJ2, NIPSNAP2, NIPSNAP3A, NKD2, NKIRAS2, NKX2-5, NKX2-8, NKX3-1, NKX3-2, NLE1, NLRP1, NLRP2, NME1, NME1-NME2, NME4, NME6, NNMT, NOA1, NOB1, NOC2L, NOC4L, NOG, NOL11, NOL12,
NOP53, NOPCHAP1, NOS3, NOTUM, NPHP3, NPHS1, NPIPB5, NPM1, NPR2, NPW, NQO2, NR1H3, NR5A2, NRG2, NRG4, NRSN2, NSA2, NSDHL, NSRP1, NT5E, NTAN1, NTNG2, NTSR1, NUAK2, NUBPL,
NUCB1, NUCLEOLIN, NUDC, NUDT15, NUDT18, NUDT19, NUDT22, NUMBL, NUP133, NUTF2, NXN, NXT1, NYAP1, OAF, OAS2, OBSL1, OCIAD1, OCRL, OGFOD3, OLFM1, OLFML2A, OLIG2, OLR1, OMG, ONECUT2,
ONECUT3, OPA3, OPTN, OR2F1, OR51B2, OR7D4, OR8G5, ORAI1, ORAI2, ORAI3, ORC1, ORC6, OSBPL2, OSBPL5, OSBPL8, OSGIN1, OSGIN2, OSTM1, OTOF, OTUB2, OTUD4, OTULIN, OVGP1, OVOL1, OXA1L,
P2RY10, P2RY11, P2RY6, P3H1, P3H2, P3H3, PABIR1, PABIR2, PABPC1L, PACC1, PAF1, PAFAH1B2, PAFAH2, PAGR1, PALD1, PALM2, PAN3, PAPLN, PAQR3, PAQR6, PARD6G, PARG, PARK7, PARP1, PARP10,
PARP16, PARP3, PARP4, PARS2, PARVB, PASK, PATJ, PAXBP1, PAXIP1, PBK, PCBD1, PCBP2, PCBP4, PCDH18, PCDHB3, PCED1A, PCGF1, PCGF5, PCSK1N, PCSK7, PCSK9, PCYT1A, PDCD2, PDCD6, PDE12,
PDE6D, PDE8A, PDGFRB, PDIA4, PDIK1L, PDP1, PDP2, PDPR, PDX1, PERP, PEX10, PEX11A, PEX39, PFDN1, PFDN2, PGAP2, PGAP3, PGBD2, PGD, PGK1, PGM1, PGM3, PGRMC1, PGS1, PHB2,
PHC1, PHF1, PHF13, PHF19, PHF21B, PHLDA2, PHLDA3, PHLDB3, PI16, PI4K2A, PIDD1, PIGB, PIGC, PIGN, PIGP, PIK3C2A, PIK3CD, PILRB, PIMREG, PISD, PITPNM1, PITX1, PKD2L2, PKHD1, PKN3,
PKP4, PLA1A, PLA2G15, PLA2G1B, PLAG1, PLCD3, PLCH1, PLCL2, PLCXD2, PLD3, PLEK, PLEKHB2, PLEKHD1, PLEKHF1, PLEKHF2, PLEKHG4, PLEKHG5, PLEKHG6, PLEKHH2, PLEKHH3, PLEKHS1, PLIN3, PLK1, PLK3, PLK4,
PLOD1, PLOD3, PLPP2, PLPP3, PLPP5, PLS3, PLSCR3, PMF1-BGLAP, PMM2, PNKD, PNLIP, PNN, PNO1, PNPT1, POC1B-GALNT4, POC5, POFUT3, POGLUT3, POLD1, POLD3, POLM, POLR1D, POLR1F, POLR2A, POLR2F,
POLR2I, POLR2K, POLR3C, POLR3G, POLR3H, POMP, POP1, POR, POTEI, POU2AF1, POU2F2, POU4F2, POU5F2, PPAN-P2RY11, PPARGC1A, PPCS, PPEF1, PPFIA3, PPIP5K2, PPM1A, PPM1J, PPP1CA, PPP1R12C, PPP1R1B, PPP1R1C,
PPP1R3A, PPP1R3E, PPP2R5A, PPP4C, PPP4R1, PRADC1, PRAME, PRCC, PRDM10, PRDM9, PRDX1, PRDX5, PRELID3A, PRICKLE3, PRICKLE4, PRKACB, PRKCD, PRKD2, PRKRIP1, PRKX, PRMT5, PRMT6, PROB1, PROCR, PROSER2,
PRPF3, PRPF39, PRPF40A, PRPSAP2, PRR14, PRR18, PRR22, PRR5, PRRT3, PRSS23, PRSS53, PRXL2C, PSMA1, PSMA2, PSMA4, PSMB10, PSMB5, PSMC5, PSMD12, PSMD7, PSMF1, PSTPIP2, PTCD1, PTGER2, PTGES2,
PTGES3L-AARSD1, PTGIS, PTGS1, PTK7, PTMS, PTOV1, PTPDC1, PTPRE, PTPRS, PUDP, PURG, PUS1, PUS3, PXDC1, PXMP2, PXT1, PYM1, QARS1, QTRT2, R3HCC1, RAB11A, RAB11FIP5, RAB12, RAB15, RAB17,
RAB22A, RAB27B, RAB31, RAB36, RAB3D, RAB3IL1, RAB7B, RABL2B, RAC2, RAC3, RACK1, RAD17, RAD18, RAD54B, RAD9A, RALBP1, RANBP3, RANBP9, RANGRF, RARS2, RASL11A, RASSF1, RASSF4, RB1, RBCK1,
RBM15, RBM15B, RBM24, RBM3, RBM4, RBM42, RBMX, RBMX2, RBMXL1, RCC1L, RCCD1, RCE1, RCHY1, RCN3, RDH14, RDM1, RDX, RECK, REELD1, REEP1, RELB, RELL1, RELL2, RER1, REST,
RETSAT, RFC1, RFX2, RGL3, RGS1, RGS10, RHBDD2, RHBDF2, RHNO1, RHOF, RHOV, RILPL1, RIMBP3, RIMKLB, RINT1, RIOK2, RIOK3, RIPK4, RIPOR1, RLIG1, RNASEH1, RNASEH2B, RNASEK, RNASEK-C17orf49, RNASET2,
RND2, RND3, RNF121, RNF126, RNF130, RNF166, RNF167, RNF169, RNF187, RNF19B, RNF229, RNF38, RNFT2, RNMT, RNPEPL1, RNPS1, ROMO1, ROR2, RPF2, RPH3AL, RPL14, RPL18, RPL22, RPL27A, RPL28,
RPL29, RPL3, RPL38, RPL3L, RPL6, RPLP1, RPLP2, RPP21, RPP25, RPP38, RPRD1B, RPS11, RPS15, RPS16, RPS19, RPS21, RPS3, RPS4X, RPS5, RPS6, RPS9, RPUSD2, RRM1, RRN3, RRP1,
RRP36, RRP8, RRP9, RSBN1, RSPO4, RSU1, RTBDN, RTCB, RTEL1, RTF2, RTL6, RTL8A, RTN4, RTN4R, RUNX1, RUNX3, RUVBL2, S1PR1, S1PR5, SAC3D1, SACK1A, SACK1D, SACK1F, SACK1G, SAFB2,
SALL4, SAMD12, SAMD9L, SAPCD1, SAR1B, SARM1, SARS2, SART1, SART3, SASS6, SBF1, SBK1, SCAND1, SCAND3, SCARB1, SCARF2, SCLY, SCUBE2, SDAD1, SDF2, SDF4, SDHAF2, SDHC, SDHD, SDR16C5,
SEC63, SECTM1, SELENOM, SELPLG, SEMA3B, SEMA3F, SEMA4B, SEPSECS, SEPTIN11, SEPTIN4, SEPTIN6, SERINC2, SERINC5, SERP1, SERPINB2, SERPINB5, SERPIND1, SERTAD2, SET, SETD4, SETD7, SF3A2, SF3B5, SGPL1, SGSH,
SH2B2, SH2D3A, SH2D5, SH3BP1, SH3BP5, SH3PXD2B, SH3TC1, SHFL, SHISA8, SHKBP1, SIAE, SIGMAR1, SIK1, SIM2, SIPA1, SIRT6, SIRT7, SKA2, SKA3, SKAP2, SKIDA1, SKIL, SKP2, SLAMF6, SLC10A3,
SLC10A7, SLC11A2, SLC12A2, SLC12A8, SLC12A9, SLC13A4, SLC16A1, SLC16A13, SLC16A5, SLC17A9, SLC19A1, SLC22A31, SLC24A1, SLC25A17, SLC25A23, SLC25A38, SLC25A48, SLC25A5, SLC25A6, SLC27A1, SLC27A4, SLC29A3, SLC35B1, SLC35E2A, SLC35E2B,
SLC35F2, SLC36A4, SLC37A1, SLC39A11, SLC39A14, SLC39A9, SLC44A4, SLC48A1, SLC52A1, SLC5A2, SLC60A2, SLC66A2, SLC67A2, SLC6A8, SLC71A3P, SLC7A6OS, SLC7A7, SLC8B1, SLCO3A1, SLF1, SMAP2, SMARCE1, SMCR8, SMDT1, SMG9,
SMIM38, SMOX, SMPDL3B, SMTN, SMYD3, SMYD4, SNAPC2, SNAPC5, SNCG, SNED1, SNF8, SNORC, SNRK, SNRNP48, SNRPD3, SNRPE, SNTB2, SNX1, SNX16, SNX18, SNX8, SOAT1, SORD, SOX7, SP6,
SP8, SPA17, SPATA33, SPCS1, SPCS3, SPDEF, SPEF2, SPI1, SPIN3, SPINT1, SPINT2, SPIRE2, SPMIP1, SPNS1, SPOP, SPRED3, SPRING1, SPSB3, SPTBN4, SPTSSB, SQLE, SREK1, SRGAP2C, SRP19, SRPK2,
SRPX2, SRR, SRSF3, SRSF7, SRSF9, SSH3, SSNA1, SSPOP, SSR1, SSR3, SSU72, ST14, ST6GALNAC6, STAMBP, STARD10, STARD9, STAT1, STAT2, STAT5A, STEAP2, STING1, STK11, STK25, STK35, STOML2,
STOX2, STRAP, SUCLG2, SUMF2, SUMO3, SUN2, SURF2, SURF6, SUSD2, SUZ12, SYAP1, SYK, SYNE3, SYNJ2BP, SYPL2, SYS1, SYVN1, SZRD1, TAB1, TAB3, TACC3, TACO1, TADA1, TAF11, TAF8,
TAFAZZIN, TAPBP, TARDBP, TBC1D2, TBC1D22B, TBC1D25, TBC1D5, TBC1D8, TBCCD1, TBL1X, TBL3, TBP, TBX15, TBX18, TBXA2R, TCAF2, TCEANC2, TCF12, TCF19, TCF20, TCF7L1, TCFL5, TCIRG1, TCL1A, TCP1,
TCTA, TEAD4, TECR, TENT5C, TEPSIN, TERF2, TET1, TEX264, TFB1M, TFCP2, TGFB1, TGFBR3L, TGIF1, TH, THAP1, THAP11, THAP12, THAP3, THOC5, THSD4, THUMPD1, TIAL1, TIAM1, TIFA, TIGAR,
TIGD6, TIMM10B, TIMM22, TINF2, TIPE1, TIRAP, TJP2, TLCD2, TLCD3B, TLE2, TLE4, TLR9, TLX3, TM2D2, TM4SF1, TMC6, TMCO4, TMED3, TMEFF2, TMEM101, TMEM102, TMEM121, TMEM121B, TMEM123, TMEM134,
TMEM154, TMEM156, TMEM158, TMEM168, TMEM184C, TMEM186, TMEM208, TMEM209, TMEM222, TMEM225B, TMEM234, TMEM238, TMEM245, TMEM258, TMEM259, TMEM38B, TMEM39B, TMEM41A, TMEM63C, TMEM64, TMEM71, TMEM79, TMEM80, TMEM81, TMEM86B,
TMEM94, TMEM97, TMPRSS2, TMT1B, TNF, TNFAIP2, TNFRSF10C, TNFRSF12A, TNFRSF6B, TNFSF12, TNFSF9, TNK1, TNK2, TNRC6A, TNS2, TNS4, TOMM20, TOMM22, TOMM40L, TOP1MT, TOP3A, TOR1B, TOR2A, TOR4A, TOX2,
TP53, TP53I11, TPBG, TPCN2, TPO, TPRN, TRABD2A, TRABD2B, TRADD, TRAF3, TRAIP, TRAPPC12, TRIAP1, TRIB2, TRIB3, TRIM16L, TRIM24, TRIM32, TRIM37, TRIM38, TRIM4, TRIM41, TRIM48, TRIM52, TRIM56,
TRIM59, TRIM62, TRIM66, TRIM68, TRIM69, TRIM72, TRIP13, TRMT1, TRMT112, TRMT2A, TRMT6, TRPT1, TRPV1, TSC22D1, TSC22D4, TSEN34, TSEN54, TSHZ3, TSNARE1, TSPAN1, TSPAN18, TSPAN2, TSPAN6, TSPAN9, TSSK6,
TSTD1, TTC19, TTC23, TTC31, TTC5, TTC8, TTLL12, TTLL3, TUBA1B, TUBA4A, TUBA4B, TUFT1, TUSC1, TUSC2, TUT4, TWF2, TWNK, TXN2, TXNL1, TXNL4B, TYW2, TYW5, U2AF1L4, UBALD1, UBE2C,
UBE2D2, UBE2D3, UBE2D4, UBE2F, UBE2L3, UBE2M, UBE2S, UBE3C, UBR7, UBTD1, UBTD2, UBXN6, UCHL3, UCKL1, UCN2, UFC1, ULBP3, ULK3, UNC93B1, UNG, UPK1A, UPK3B, UPRT, UQCR11, UQCRC1,
UQCRQ, URGCP, USB1, USF1, USH1G, USP2, USP20, USP35, USP39, USP43, USP51, UST, UTP3, UTP4, UTP6, UVSSA, VASP, VCF1, VCL, VDR, VEGFB, VGLL3, VGLL4, VHL, VMA12,
VMA21, VPS18, VPS25, VPS26B, VPS28, VPS36, VPS45, VPS51, VPS52, VSIR, VWA1, VWA5B2, VWA7, WARS2, WDHD1, WDR12, WDR18, WDR24, WDR45, WDR62, WDR73, WDR74, WDR81, WFIKKN1, WFIKKN2,
WHAMM, WNK4, WNT10B, WNT16, WNT3, WNT3A, WNT7B, WNT9A, WSB1, WSCD1, WTIP, WWC2, WWTR1, XRCC3, XYLT2, YARS2, YBX1, YIF1B, YJU2, YJU2B, YPEL3, YTHDC2, ZBTB24, ZBTB25, ZBTB38,
ZBTB40, ZBTB45, ZBTB48, ZBTB49, ZBTB8A, ZC3H15, ZCCHC7, ZCCHC9, ZDHHC3, ZDHHC4, ZDHHC7, ZDHHC8, ZEB1, ZFAND2A, ZFP41, ZFP57, ZFYVE27, ZGRF1, ZMAT5, ZMPSTE24, ZNF100, ZNF117, ZNF121, ZNF136, ZNF146,
ZNF16, ZNF174, ZNF195, ZNF2, ZNF200, ZNF202, ZNF211, ZNF212, ZNF217, ZNF219, ZNF225, ZNF232, ZNF234, ZNF235, ZNF251, ZNF256, ZNF263, ZNF273, ZNF274, ZNF277, ZNF283, ZNF3, ZNF317, ZNF319, ZNF341,
ZNF343, ZNF346, ZNF35, ZNF367, ZNF37A, ZNF395, ZNF41, ZNF416, ZNF417, ZNF428, ZNF429, ZNF438, ZNF444, ZNF45, ZNF467, ZNF469, ZNF473, ZNF490, ZNF493, ZNF513, ZNF514, ZNF543, ZNF548, ZNF550, ZNF559,
ZNF564, ZNF567, ZNF576, ZNF577, ZNF580, ZNF585A, ZNF587, ZNF605, ZNF616, ZNF621, ZNF626, ZNF638, ZNF655, ZNF675, ZNF678, ZNF681, ZNF689, ZNF70, ZNF700, ZNF707, ZNF708, ZNF714, ZNF716, ZNF717, ZNF726,
ZNF727, ZNF730, ZNF746, ZNF75A, ZNF764, ZNF771, ZNF774, ZNF777, ZNF784, ZNF786, ZNF8, ZNF804A, ZNF81, ZNF816, ZNF823, ZNF830, ZNF844, ZNF85, ZNF850, ZNF862, ZNF891, ZNF90, ZNF91, ZNF92, ZNF93,
ZNHIT3, ZP3, ZSCAN20, ZSCAN32, ZSWIM9, ZWINT

Targets supported by PAR-CLIP, qCLASH (10):
ADGRA3, CHAF1A, HES4, MTMR14, PLCG2, PLEKHN1, PUF60, RPL23A, TONSL, ZNF574

Targets supported by qCLASH (11):
- ACSF3 (acyl-CoA synthetase family member 3)
- EXO1 (exonuclease 1)
- IL31RA (interleukin 31 receptor A)
- PCDHB13 (protocadherin beta 13)
- PGAM1 (phosphoglycerate mutase 1)
- ZNF791 (zinc finger protein 791)
- ADAMTS5 (ADAM metallopeptidase with thrombospondin type 1 motif 5)
- THAP8 (THAP domain containing 8)
- ZC3HC1 (zinc finger C3HC-type containing 1)
- GCHFR (GTP cyclohydrolase I feedback regulator)
- ALX1 (ALX homeobox 1)
